# Melanoma

Organism: Homo sapiens
Source: Harmonizome dataset ClinVar Gene-Phenotype Associations 2025
Set type: phenotype
Association: gene-phenotype associations by crowd-sourced curation
Measurement: genetic association by literature curation

A malignant neoplasm derived from cells that are capable of forming melanin, which may occur in the skin of any part of the body, in the eye, or, rarely, in the mucous membranes of the genitalia, anus, oral cavity, or other sites. It occurs mostly in adults and may originate de novo or from a pigmented nevus or malignant lentigo. Melanomas frequently metastasize widely, and the regional lymph nodes, liver, lungs, and brain are likely to be involved. The incidence of malignant skin melanomas is rising rapidly in all parts of the world. (Stedman, 25th ed; from Rook et al., Textbook of Dermatology, 4th ed, p2445). A malignant, usually aggressive tumor composed of atypical, neoplastic melanocytes. Most often, melanomas arise in the skin (cutaneous melanomas) and include the following histologic subtypes: superficial spreading melanoma, nodular melanoma, acral lentiginous melanoma, and lentigo maligna melanoma. Cutaneous melanomas may arise from acquired or congenital melanocytic or dysplastic nevi. Melanomas may also arise in other anatomic sites including the gastrointestinal system, eye, urinary tract, and reproductive system. Melanomas frequently metastasize to lymph nodes, liver, lungs, and brain. (Experimental Factor Ontology, EFO_0000756)

Genes (12):
MAGI1, GNAQ, CDKN2A, MBD4, MC1R, TERT, MITF, CDK4, PTEN, CHEK2, BRAF, STK11

Link: http://www.omim.org/entry/PS115150
